# retrograde protein transport, ER to cytosol

Organism: Caenorhabditis elegans
Source: Gene Ontology annotations
Aspect: biological process
Evidence codes: IBA biological aspect of ancestor; ISS sequence or structural similarity

The directed movement of unfolded or misfolded proteins from the endoplasmic reticulum to the cytosol through the translocon.

Genes annotated directly (4):
- der-2 (Derlin-2): involved in, ISS
- cdc-48.2 (Transitional endoplasmic reticulum ATPase homolog 2): involved in, IBA
- Y54G2A.18 (Endoplasmic reticulum transmembrane protein): involved in, IBA
- cdc-48.1 (Transitional endoplasmic reticulum ATPase homolog 1): involved in, IBA

Identifier: GO:0030970
Synonyms: protein dislocation from ER; protein retrotranslocation, ER to cytosol; retrograde protein transport, endoplasmic reticulum to cytosol
Parent terms: is a protein transport; part of ERAD pathway
